Gene list: cacna1a
Organism: Homo sapiens
Source: Harmonizome dataset GeneRIF Biological Term Annotations
Set type: biological term
Association: gene-biological term associations from literature-supported statements describing functions of genes
Measurement: association by literature curation
calcium channel, voltage-dependent, P/Q type, alpha 1A subunit. Voltage-dependent calcium channels mediate the entry of calcium ions into excitable cells, and are also involved in a variety of calcium-dependent processes, including muscle contraction, hormone or neurotransmitter release, and gene expression. Calcium channels are multisubunit complexes composed of alpha-1, beta, alpha-2/delta, and gamma subunits. The channel activity is directed by the pore-forming alpha-1 subunit, whereas, the others act as auxiliary subunits regulating this activity. The distinctive properties of the calcium channel types are related primarily to the expression of a variety of alpha-1 isoforms, alpha-1A, B, C, D, E, and S. This gene encodes the alpha-1A subunit, which is predominantly expressed in neuronal tissue. Mutations in this gene are associated with 2 neurologic disorders, familial hemiplegic migraine and episodic ataxia 2. This gene also exhibits polymorphic variation due to (CAG)n-repeats. Multiple transcript variants encoding different isoforms have been found for this gene. In one set of transcript variants, the (CAG)n-repeats occur in the 3' UTR, and are not associated with any disease. But in another set of variants, an insertion extends the coding region to include the (CAG)n-repeats which encode a polyglutamine tract. Expansion of the (CAG)n-repeats from the normal 4-16 to 21-28 in the coding region is associated with spinocerebellar ataxia 6. [provided by RefSeq, Mar 2010] (NCBI Entrez Gene Database, 773)

Genes (4):
ATP1A2, ATXN7, CACNA1A, SCN1A
